# GO0021612 facial nerve structural organization

Organism: Homo sapiens
Source: miEAA, miRWalk GO mature

microRNAs (10):
hsa-miR-17-3p hsa-miR-130b-3p hsa-miR-150-5p hsa-miR-10a-5p hsa-miR-210-3p hsa-miR-26b-5p hsa-miR-93-5p hsa-miR-335-5p hsa-miR-100-5p hsa-miR-124-3p
